NANOG 16153702 CHIPCHIP HESC HUMAN
Homo sapiens, ChEA3, literature ChIP-seq library

Content: genes bound by the factor in one published ChIP-seq study

Putative targets (1474):
AASDH, ABCA5, ABCB10, ABCB7, ABCF2, ABCG2, ABHD11, ABHD2, ABHD8, ABRACL, ACADM, ACAT2, ACO2, ACOT8, ACSBG1, ACSL4, ACTMAP, ACTR1A, ACTR1B, ACTRT3, ADAM28, ADAMTS16, ADAMTS4, ADAMTS5, ADAMTSL1,
ADAR, ADD3, ADRA1A, AHSA1, AJAP1, AJUBA, AK3, AK9, AKIRIN1, ALCAM, ALDH16A1, ALG9, ALKBH1, ALKBH7, ALPK3, AMIGO2, AMOT, AMOTL1, ANAPC4, ANGPT1, ANKMY2, ANKRD1, ANKRD49, ANO1, ANO8,
ANP32A, ANP32B, ANP32CP, ANXA1, ANXA8, AP1G1, AP1S2, AP2A1, AP3B1, APEX2, APH1A, APLP2, APOA2, APOB, APOBEC3D, APOBEC3G, APOBR, APOM, AQP2, AQP9, ARF3, ARF4, ARHGAP1, ARHGAP11A, ARHGAP19,
ARID1B, ARIH1, ARL6, ARMC6, ARMCX1, ARSD, ARSF, ARX, ASAH1, ASB1, ASCC2, ASCL2, ASIC1, ASIC2, ASIC4, ASXL1, ATAD2, ATF4, ATG13, ATG4C, ATP11C, ATP5IF1, ATP5PB, ATP6V1A, ATP6V1G1,
ATP7B, AURKA, AVL9, AXIN2, B2M, B3GALT4, B4GALT6, BAG5, BAG6, BAMBI, BARX2, BCAR1, BCAS1, BCAT1, BCKDHA, BCL9, BCL9L, BCLAF1, BDH1, BEST3, BFSP1, BHLHE22, BLCAP, BLZF1, BMI1,
BMP2, BMP5, BMP7, BMPR2, BNIP1, BRINP3, BSCL2, BUB1B, BUB3, BZW2, C11orf71, C12orf60, C16orf78, C1orf54, C1QTNF6, C2CD2L, C3orf38, CA14, CA2, CA4, CA8, CABLES1, CACHD1, CACNA1A, CACNA2D1,
CACNG8, CALB1, CALCA, CALCRL, CALD1, CALM2, CALR, CAND1, CAPZA2, CARS2, CASP9, CAV1, CAVIN3, CBX3, CBX5, CCDC12, CCDC140, CCDC142, CCDC146, CCDC54, CCDC6, CCDC92, CCDC93, CCL2, CCN1,
CCN2, CCNE2, CCP110, CCT6B, CCT7, CD36, CD82, CD99L2, CDC14B, CDC16, CDC42EP4, CDC45, CDC7, CDH1, CDH2, CDH9, CDK1, CDK14, CDK16, CDK17, CDK6, CDS2, CDX1, CDX2, CDX4,
CDYL, CEBPZ, CELF2, CENPL, CEP20, CEPT1, CER1, CERKL, CETN3, CFAP36, CFAP69, CFAP77, CFC1, CFL1, CHCHD5, CHD2, CHM, CHN2, CHRNA1, CHRNE, CHST4, CIAO2A, CITED2, CKS2, CLDN1,
CLDN6, CLEC1B, CLEC7A, CLHC1, CLIC1, CLIC4, CLMP, CLN3, CLRN1, CNBP, CNMD, CNN2, CNN3, CNOT8, CNOT9, CNST, CNTNAP3, COG7, COL12A1, COL21A1, COL4A5, COL4A6, COL7A1, COL8A1, COMMD3,
COMMD7, COPE, COTL1, COX6A1, CPA5, CPS1, CPT1A, CRIPTO, CRYBA2, CRYBA4, CRYBB1, CRYZ, CS, CSAD, CSMD3, CSNK1E, CSRNP2, CSTF1, CSTF3, CTF2P, CTSV, CTTNBP2, CXADR, CYB5B, CYB5D1,
CYLD, CYP1B1, CYP24A1, CYP2R1, CYP2S1, DACH1, DARS2, DCAF11, DCAF17, DCAKD, DCLRE1C, DCTN5, DCUN1D5, DCX, DDA1, DDIAS, DDX17, DDX18, DDX20, DDX23, DDX39A, DDX41, DDX49, DDX5, DESI2,
DGAT2L6, DGKB, DHCR7, DHDDS, DHFR2, DHRS3, DHX38, DIDO1, DKK1, DLGAP5, DLX1, DLX4, DLX5, DMRT1, DMRT3, DMXL1, DNAJB14, DNAJC16, DNAJC8, DNAJC9, DNM2, DOCK5, DOK3, DPAGT1, DPCD,
DPH6, DPM1, DPPA2, DPPA4, DPYSL2, DPYSL3, DRAM2, DSCC1, DTNA, DTX2, DUSP12, DUSP6, DVL2, DYM, E2F3, EDA2R, EEF1E1, EEF2, EGLN3, EHBP1, EHD4, EIF2A, EIF2AK3, EIF3D, EIF3F,
EIF4B, EIF4ENIF1, EIF4G2, EIPR1, ELL2, ELP6, EME1, EMX2, EN1, ENPEP, ENPP2, ENPP3, ENSA, ENTPD1, EOMES, EPHA1, EPHA4, EPHA7, EPHB3, EPM2AIP1, EPS15L1, ERBB2, ERCC1, ERH, ESM1,
ESX1, ETNK1, ETV3, ETV5, EVPL, EVX1, EXOC4, EXOSC5, EXOSC9, EXPH5, EXTL2, F11R, FAM111A, FAM124A, FAM131B, FAM13C, FAM180A, FAM20C, FAM81B, FANCA, FANCD2OS, FANCF, FANCL, FARSA, FBLN1,
FBXL14, FBXL17, FBXL9P, FBXO31, FBXO40, FBXW11, FDPS, FEM1A, FEM1C, FERD3L, FEZ1, FEZF2, FGF1, FGF19, FGF2, FGF8, FGFR1, FGFR2, FHIT, FKBP14, FKBP1B, FKBP7, FLI1, FMC1, FMO4,
FOLH1B, FOXA2, FOXB1, FOXC1, FOXD3, FOXG1, FOXJ1, FOXJ2, FOXN3, FOXO1, FOXO3, FRAT2, FRS2, FRY, FSTL5, FTLP3, FUS, FUZ, FXR1, FXYD5, FZD10, FZD2, FZD7, FZD8, GABRG3,
GAD1, GAD2, GALK2, GALNS, GALNT18, GALNT3, GALNT8, GANC, GART, GAS2L1, GATA3, GATA6, GATAD1, GBF1, GBX2, GCM2, GCNT2, GCSAM, GDF3, GEMIN7, GGA1, GINS1, GJA1, GLA, GLG1,
GLI3, GLUD1, GNA13, GNA14, GNAI1, GNG10, GNG12, GNPTAB, GOLGA2P10, GOLGA4, GOLGA6A, GOLGA6L5P, GOLIM4, GORASP2, GPAM, GPC4, GPC6, GPN1, GPR31, GPRC6A, GRAMD2B, GRAP2, GREB1, GRHL2, GRIPAP1,
GRK3, GRM4, GRPEL2, GSC, GSK3A, GSPT2, GSTCD, GSTT2, GTF2E1, GTF2H2, GTF3C4, GTPBP1, GTPBP3, GYPC, H1-1, H1-3, H1-4, H1-5, H2AC16, H2AC17, H2AC18, H2AC25, H2AC8, H2AJ, H2AX,
H2AZ1, H2BC17, H2BC26, H2BC5, H2BC6, H2BC7, H2BC8, H2BC9, H3C1, H3C11, H3C12, H3C14, H3C4, H3C6, H3C7, H4C1, H4C13, H4C14, H4C16, H4C3, H4C4, H4C5, H4C6, H4C7, HAND1,
HAND2, HAPSTR1, HARBI1, HAS2, HBG1, HBG2, HBP1, HCFC1R1, HDAC11, HECTD2, HELLS, HESX1, HEXIM1, HEXIM2, HEY2, HGD, HHAT, HHEX, HIGD2A, HLA-DQA1, HLTF, HMBOX1, HMCN1, HMG20A, HMGN4,
HNRNPA1, HNRNPA2B1, HNRNPH2, HNRNPUL1, HOPX, HOXA1, HOXB-AS3, HOXB1, HOXB13, HOXB3, HOXB5, HOXB6, HOXB9, HOXC4, HOXD1, HOXD11, HOXD12, HOXD13, HPSE2, HRG, HSCB, HSD17B12, HSP90AA1, HSPA4, HSPA5,
HSPBAP1, HTR2B, HYCC2, ICMT, ICMT-DT, ID1, ID2, IDH3A, IER5L, IFI16, IFIH1, IFT27, IFT70B, IGDCC4, IGF2BP1, IGF2BP3, IGFBP2, IGFBP3, IGFLR1, IL1RAPL1, IL22RA2, IL2RG, ILF2, ILF3, INAVA,
ING1, ING4, INHA, INPP4A, INSM1, IPMK, IQCK, IQSEC2, IRX2, IRX2-DT, ISCU, ISL1, ISOC2, ITGB1, ITPRIP, IWS1, IZUMO1, JADE1, JARID2, JOSD1, JPT1, JUN, JUP, KANK1, KANSL1L,
KAT6A, KATNB1, KCNH8, KCNJ1, KCNJ4, KCNMB2, KCNN2, KCNQ1DN, KCTD15, KCTD2, KDELR3, KDM2A, KDM3A, KDR, KHDRBS1, KHSRP, KIAA1143, KIAA1217, KIAA1549L, KIF13A, KIF15, KIF9, KITLG, KLF15, KLF17,
KLF3-AS1, KLF5, KLF6, KLF7, KLHL13, KLHL18, KLHL4, KLHL41, KLHL5, KNTC1, KPNA3, KRR1, KRT12, KRT18, KRTAP13-3, KRTAP13-4, KRTAP3-1, L1TD1, LAMA4, LARGE1, LARP7, LARS1, LBP, LBX1, LCMT2,
LCOR, LEF1, LEFTY1, LEFTY2, LEKR1, LEPROTL1, LETM2, LGI1, LHPP, LHX1, LHX2, LHX4, LHX5, LIM2, LIN28B, LIN37, LINC01101, LINC01138, LINC02907, LINC03042, LINGO1, LMCD1, LMO3, LONRF3, LRAT,
LRFN3, LRFN5, LRIG3, LRP2, LRP3, LRRC2, LRRC28, LRRC49, LRRN1, LRRTM3, LSM3, LSM5, LTBR, LY96, LYPD1, LYSMD1, LYVE1, MAB21L1, MAGEB3, MAMDC2, MAN2C1, MAP1LC3B, MAP3K11, MAP3K12, MAPK14,
MAPK8, MARVELD2, MAT2B, MBOAT2, MCC, MCTS1, MDH1, MDM2, ME3, MECOM, MED12, MED23, MED25, MEF2A, MEGF8, MEIS1, METTL8, MICA, MICB, MINDY2, MIR22HG, MKKS, MKRN1, MLH1, MLLT10,
MMP10, MMP2, MMP9, MNX1, MOB3B, MOBP, MOCS3, MORF4L1, MORF4L2, MOV10, MPDZ, MPP4, MPV17L2, MPZL2, MRE11, MRPL27, MRPL37, MRPL51, MRPS16, MS4A4A, MSC, MSH2, MSH5, MSL3, MTFR2,
MTM1, MTMR1, MUC15, MUS81, MYEF2, MYF5, MYF6, MYH2, MYL11, MYO3A, MYOD1, MZT2A, NAA30, NAA38, NAALAD2, NADSYN1, NANOG, NAP1L2, NAXD, NBEAL1, NBR1, NCAPD2, NCOR1, NDUFA13, NDUFAF7,
NDUFB3, NDUFS2, NEBL, NEDD4L, NEDD9, NEGR1, NEK7, NEK8, NEMF, NEUROD1, NEUROG1, NFAT5, NFE2L3, NFIA, NFIX, NFKBIZ, NFS1, NIF3L1, NIP7, NKTR, NKX2-1, NKX2-2, NKX2-3, NME7, NMT1,
NMU, NODAL, NOL6, NOLC1, NOP16, NPAS2, NPAS3, NPR1, NPSR1, NR2E1, NR3C2, NR4A2, NR6A1, NRL, NSD3, NSMCE3, NSUN3, NT5C2, NUCKS1, NUDT5, NUP54, NUSAP1, NVL, OAZ2, ODAD2,
ODF1, ODF2L, OGA, OIP5, OLFML2A, OLFML3, OLIG3, ONECUT1, ONECUT2, OR10K2, OR13C4, OR2B3, OR51I2, OR51M1, OR52A5, OR5A2, OR5AR1, ORC1, ORC6, OS9, OSBPL1A, OSGEP, OSR1, OSR2, OTP,
OTUB1, OTUD7B, OTX1, OXA1L, P4HA1, PAH, PALB2, PALS2, PAPSS2, PARG, PARP8, PAX3, PAX6, PBX1, PCBP1, PCDH17, PCDH8, PCDHB1, PCDHGA1, PCLAF, PCNA, PCYT1B, PDCL, PDE10A, PDF,
PDHA2, PDHB, PDPN, PDX1, PEA15, PERP, PEX1, PEX2, PEX5L, PFKFB1, PGAP3, PGBD4, PHF21B, PHF23, PHF5A, PHF8, PHGDH, PHTF2, PHYHIP, PICALM, PIGL, PIH1D1, PIK3R2, PIM2, PIPOX,
PITX2, PITX3, PKIB, PKIG, PKLR, PKMYT1, PLEKHA3, PLEKHA8, PLEKHF1, PLEKHG3, PLIN2, PLPP1, PMEL, PNMA1, PODXL, POLL, POLR1A, POLR2J2, POLR3D, POLR3G, POU2F1, POU3F2, POU4F1, POU5F1, PPARGC1A,
PPFIBP1, PPIL3, PPP1R12B, PPP1R14D, PPP1R16B, PPP1R2, PPP2R1A, PPP2R1B, PPP2R3A, PPP2R5C, PRAC1, PRCP, PRDM13, PRDM14, PREPL, PREX2, PRIMPOL, PRNP, PROX1, PRPF19, PRPF31, PRPF38A, PRPF39, PRR11, PRSS8,
PSEN2, PSENEN, PSMA1, PSMB1, PSMB4, PSMB5, PSMC2, PSMD14, PSMD9, PSME3IP1, PTCD3, PTCH1, PTF1A, PTGER2, PTGR3, PTGS2, PTHLH, PTN, PTPN1, PTPN2, PTPRJ, PWP1, PYGM, QARS, R3HDM1,
RAB15, RAB17, RAB25, RAB30, RAB38, RAB3D, RAB3GAP2, RAB5A, RAB5B, RABL3, RAD18, RAD23A, RAD54B, RAD54L2, RAI1, RAMAC, RANBP10, RANGAP1, RAP1A, RAP1GDS1, RARB, RASA1, RASGRF2, RASIP1, RASL11B,
RAX, RBBP4, RBFOX2, RBM14, RBM22, RBM24, RBM39, RBM4, RBM43, RBM7, RBP1, RBPMS, RESF1, REST, RFX1, RGS10, RGS20, RGS4, RGS9, RGSL1, RHBDL3, RHD, RIF1, RIPK1, RNASE6,
RNF121, RNF144A, RNF17, RNF186, RNF2, RNF24, RNF25, RNF31, RNF43, ROR1, RORB, RPL17, RPL21, RPL32, RPLP1, RPP25, RPRD1A, RPRM, RPS13, RPS18, RPS26, RPS27A, RPS3A, RRAS, RRN3,
RRS1, RSPRY1, RSRC2, RTP4, RUNX1T1, RXRG, RYR3, S100A11, SALL1, SALL2, SALL3, SARAF, SART3, SASH1, SAT2, SATB2, SAV1, SC5D, SCAF1, SCAF4, SCAND2P, SCG5, SCGB3A2, SCML1, SCNM1,
SCNN1A, SDC4, SEC22B, SEC22C, SECISBP2, SELENOP, SEMA3A, SEMA3C, SEMA4F, SENP2, SERINC3, SERP1, SERPINA1, SERPINB3, SERPINH1, SESN3, SESTD1, SET, SF3B1, SF3B5, SFI1, SFRP1, SFRP2, SFT2D3, SGK1,
SGK3, SGMS1, SH3RF2, SHBG, SHC3, SHISA6, SHLD2, SIM1, SIM2, SIN3B, SIX1, SIX3, SKA2, SKIDA1, SKIL, SLC10A2, SLC13A1, SLC13A4, SLC15A2, SLC1A1, SLC24A2, SLC24A3, SLC25A32, SLC26A8, SLC30A1,
SLC30A7, SLC36A4, SLC39A9, SLC40A1, SLC44A1, SLC49A4, SLC4A1AP, SLC60A2, SLC7A11, SLC7A5, SLC7A5P1, SLC7A5P2, SLC9A2, SLCO4C1, SLITRK5, SLITRK6, SLX1B, SMAD3, SMARCAD1, SMG5, SMIM3, SMIM7, SMPDL3A, SNRNP70, SNRPA,
SNRPE, SNRPN, SNUPN, SNX1, SOCS3, SOCS4, SON, SORBS1, SOX2, SOX5, SP2, SPACA1, SPAG17, SPAG6, SPAG9, SPARC, SPART, SPATA16, SPIC, SPIRE2, SPMIP9, SPRED1, SPRY1, SRPX2, SRSF4,
SS18L2, SSBP2, SSBP3, SSH2, ST3GAL2, ST6GAL2, ST8SIA4, STAT3, STC1, STEAP2, STK11IP, STK36, STK40, STRA6, STRN, STXBP2, SUFU, SUGP2, SULF1, SUMO1, SUPT4H1, SUSD1, SYNPR, TAF12, TAF8,
TAL1, TALDO1, TARBP2, TAS2R7, TBC1D10B, TBCC, TBK1, TBL1X, TBL1XR1, TBP, TBX20, TBX5, TBXT, TCAF1, TCEAL8, TCEANC2, TCERG1, TCF20, TCF3, TCF7L2, TCP11, TDO2, TDRP, TERF1, TESK2,
TFAP2C, TFB2M, TFPT, THAP1, THAP10, THAP8, THBS1, THBS2, THOC6, THRB, TIA1, TIAL1, TIAM1, TIMM23, TIMP4, TLE2, TLE3, TLX1, TM2D1, TMC1, TMED10, TMEM108, TMEM109, TMEM123, TMEM135,
TMEM160, TMEM208, TMEM38A, TMEM43, TMEM79, TMEM87A, TMIGD1, TMSB10, TMT1A, TNC, TNFAIP6, TNFRSF12A, TNPO1, TNRC6A, TOMM40L, TOP2A, TPCN2, TPX2, TRAF7, TRAPPC12, TRIM16, TRIM22, TRIM24, TRIM39, TRIM5,
TRIM54, TRIM6, TRIML2, TRIP10, TRIP4, TRMT9B, TRPC4AP, TRPM3, TSC22D1, TSC22D2, TSHZ1, TSKS, TSLIG1, TSNAXIP1, TSPAN6, TSSK6, TTC13, TTC23, TTC31, TTC9C, TTF1, TTF2, TTI2, TUBG1, TWIST1,
TXNDC5, TXNL4B, TXNRD1, U2AF1L4, UBALD2, UBAP2, UBC, UBE2D3, UBE2S, UBE2T, UBE2W, UBP1, UBQLN4, UBR5, UFD1, UFM1, UIMC1, UNC5D, UQCR10, USF1, USP10, USP16, USP3, USP37, USP44,
USP7, UTP14A, UTS2, UXS1, VAPB, VCAN, VIM, VLDLR, VPS35, VPS50, VPS52, VRK2, VRK3, VSX1, VWA5A, WARS1, WBP11, WDCP, WDHD1, WDR20, WDR25, WDR36, WDR49, WDR6, WDR77,
WDR81, WDTC1, WEE1, WFDC6, WNT3, WT1, WT1-AS, WWC3, WWTR1, XAB2, XCL1, XK, XPC, YAF2, YAP1, YJU2, ZC2HC1A, ZC3HAV1L, ZCCHC12, ZCCHC3, ZCRB1, ZDHHC14, ZEB2, ZFAND6, ZFHX3,
ZFP36L1, ZFP42, ZGRF1, ZIC1, ZIC2, ZIC3, ZIC4, ZIC5, ZNF112, ZNF174, ZNF185, ZNF202, ZNF217, ZNF224, ZNF225, ZNF226, ZNF281, ZNF286A, ZNF296, ZNF300, ZNF321P, ZNF331, ZNF367, ZNF398, ZNF408,
ZNF416, ZNF436, ZNF473, ZNF484, ZNF503, ZNF521, ZNF547, ZNF551, ZNF566, ZNF584, ZNF664, ZNF684, ZNF701, ZNF770, ZNF830, ZNG1A, ZNG1B, ZNRF2, ZP4, ZRANB3, ZSCAN10, ZSCAN12, ZSCAN32, ZSWIM3
